hsa-miR-193a-5p
Homo sapiens, ENCORI (starBase), predicted sites supported by Argonaute CLIP-seq

Targets (856):
AAK1, ABCC1, ABCF3, ABHD2, ABHD6, ABL2, AC006064.6, AC011473.4, AC012254.2, AC068946.2, AC087721.2, AC091167.2, AC244197.3, ACAP2, ACP1, ACTR1A, ACVR1, ADAR, ADCY1, ADCY6, ADD1, ADGRF5, ADIPOR2, ADM, ADNP2,
AFF4, AGO1, AHDC1, AHRR, AKAP13, AL353671.1, ALDH5A1, ALG10B, ALPL, AMD1, AMMECR1, AMPD2, AMPD3, ANGEL1, ANK3, ANKRD52, ANO10, ANPEP, ANTXR1, AP001267.5, AP1B1, APLP2, APMAP, APOE, APPBP2,
APPL2, AQP3, AR, ARCN1, ARF1, ARFGAP2, ARFRP1, ARHGAP31, ARID1A, ARID5B, ARL1, ARMC1, ARPP19, ATAD2, ATG9A, ATP5F1D, ATP5F1E, ATP5IF1, ATP6V0E2, ATP6V1B2, ATP6V1C1, ATP9A, B3GAT1, BAALC, BACE2,
BAK1, BAZ2A, BCAT1, BCAT2, BCL10, BCL2L1, BCL2L11, BCL9L, BET1L, BHMT2, BICD2, BLOC1S6, BSDC1, BTG1, BTG2, C12orf43, C19orf47, C1S, C20orf96, C2orf68, CA2, CABP1, CADM4, CALCRL, CALM1,
CALM3, CAMK2G, CANX, CAPN15, CAPNS1, CARD19, CARM1, CAVIN1, CBFA2T3, CBLB, CBX2, CBX4, CCDC106, CCDC186, CCDC6, CCNF, CCNL2, CCSER2, CCT3, CD34, CD44, CD74, CDC23, CDC25A, CDC42BPB,
CDC42SE2, CDC6, CDK16, CDK6, CEBPG, CERS6, CERT1, CFL1, CHD4, CHD8, CHLSN, CHMP1A, CHPF, CHSY1, CHTF8, CIAO1, CIAPIN1, CIT, CLASP1, CLCN3, CLDN11, CLIP3, CLN6, CLSTN1, CLUH,
CMBL, CNKSR2, CNNM1, CNTFR, CNTNAP1, COL18A1, COL1A1, COL27A1, COL6A1, COPB1, COQ7, CPSF7, CREB3L2, CREB3L3, CROT, CRTC3, CRY1, CSNK1G3, CSNK2A1, CSRP1, CTSD, CTU2, CUL4A, CUX1, CXCL12,
CYB561A3, DACT3, DARS1, DBF4, DCAF12, DCAF7, DCAKD, DCP2, DCTN1, DDX19A, DDX3X, DDX3Y, DEGS1, DENND10, DENND11, DENND3, DENND5B, DERPC, DHCR24, DIP2B, DIPK1B, DKC1, DLG4, DMPK, DNAJB1,
DPH1, DPM2, DST, DUSP5, DVL1, DYRK1B, DZIP1, E2F2, EEF1AKMT2, EEIG1, EEIG2, EFEMP1, EFNA3, EFR3A, EGFL7, EGFR, EHD2, EID1, EIF1, EIF2AK4, EIF2S1, EIF2S2, EIF3B, EIF3F, EIF4ENIF1,
EMC1, ENAH, ENO1, EPB41L2, EPDR1, EPHA2, ERBB2, ESR1, ETF1, ETS1, F3, FADD, FADS1, FAF2, FAM167A, FAM234B, FAM43A, FAM53C, FAM78A, FANCA, FANCD2, FASN, FBXO10, FBXO17, FBXO41,
FBXO7, FDFT1, FGF2, FHIP2B, FIGNL2, FKBP4, FKBP8, FN1, FNBP1, FNBP1L, FOXJ3, FOXK1, FOXO3, FOXP4, FSTL1, FSTL4, FUT9, FXN, GABARAPL1, GALNT2, GANAB, GAPDH, GATA4, GATAD2A, GBA2,
GBX2, GDAP1, GDE1, GDF11, GEMIN4, GFM1, GFPT1, GID8, GIGYF1, GLUL, GNAQ, GNG12, GNL3L, GOLGA2, GPATCH8, GPR155, GPRIN1, GPX4, GPX7, GPX8, GRAMD2B, GRB2, GRHL2, GRK5, GTF3C4,
GTPBP1, H2AX, H2AZ2, HACD3, HCFC1, HDAC2, HDGF, HDHD2, HGSNAT, HIC2, HIF1AN, HIPK1, HNRNPUL1, HOXA11, HOXB4, HOXB6, HS3ST2, HSP90AA1, HSPB6, HSPG2, IBA57, IDS, IER5, IFNAR1, IGF1R,
IGFBP4, IGFBP5, IL2RB, ILK, IMP4, ING5, INHBB, INO80E, IP6K1, IPO5, IPO8, IST1, ISY1-RAB43, ITCH, ITGA3, ITPRIP, ITSN1, ITSN2, JADE2, JAG2, JAK1, JPT2, JTB, KAT6A, KAZN,
KBTBD11, KCTD15, KDM2A, KDM4B, KDM5A, KIAA0319L, KIAA1671, KIF14, KIF1A, KIF3B, KLC2, KLF7, KLHDC8B, KLHL3, KLK4, KLK8, KMT2A, KMT2C, KMT2D, KNOP1, KRT8, KSR2, KXD1, LAMC1, LCLAT1,
LDLR, LHX6, LIFR, LITAF, LLGL2, LMBR1, LMNA, LNPK, LOXL2, LPCAT1, LRCH4, LRP10, LRRC20, LRRC45, LRRC58, LTBP3, LYSMD1, LYSMD3, MAP1A, MAP1LC3B, MAP7D1, MAPK12, MARCHF9, MCFD2, MECP2,
MEGF9, MEX3D, MFAP4, MFHAS1, MGAT4A, MIDEAS, MIGA1, MINK1, MKI67, MKNK2, MKRN3, MKS1, MLLT10, MMP2, MNMIP1, MNT, MPRIP, MPZL1, MRPL19, MRPS26, MRPS27, MRTFB, MSI1, MSL1, MTCH1,
MTCL2, MTMR14, MTMR4, MTPN, MTRNR2L8, MTURN, MXRA7, MYH10, MYH9, MYO1D, MYRF, N4BP1, NACC1, NAPA, NAV2, NCBP2, NCKAP5L, NCKIPSD, NDST1, NDUFA9, NECTIN4, NEFL, NEMP1, NEO1, NET1,
NETO2, NFIC, NFIX, NGRN, NID1, NIPSNAP1, NLE1, NLGN2, NLN, NOP14, NOP2, NOP56, NPAS2, NPDC1, NPTXR, NR1D2, NRP2, NTN1, NTRK2, NUFIP2, NUP210, NUP62, NUSAP1, NYNRIN, OAF,
OCRL, OLA1, ONECUT2, ORMDL3, OTUD4, OVCA2, P2RY6, PABPC1, PACS1, PANX1, PCDH10, PCDHA1, PCDHA10, PCDHA11, PCDHA12, PCDHA13, PCDHA2, PCDHA3, PCDHA4, PCDHA5, PCDHA6, PCDHA7, PCDHA8, PCDHA9, PCDHAC1,
PCDHAC2, PDCD4, PDCD6-AHRR, PDE4D, PDIA3, PDPK1, PDPR, PDXK, PEDS1, PGAP2, PGAP6, PGF, PHACTR4, PHF12, PHF19, PIGM, PIM3, PIP4K2A, PIP4K2B, PIP5K1C, PITPNA, PITPNC1, PKMYT1, PLAGL2, PLAU,
PLCB1, PLEC, PLEKHA2, PLPPR2, PLXNA2, PNKD, PNMA2, PNP, PNPLA6, POLDIP2, POLE3, POLR1B, POLR2A, POLR3A, POLR3F, POLR3H, POM121, POM121C, POU2F1, PPIF, PPP1R15A, PPP2R2C, PPP2R5D, PPP3CB, PRKACB,
PRKAR2A, PRKX, PROX1, PRPF40A, PRR11, PRR14L, PRRC2C, PSD3, PSKH1, PSMC3IP, PSMD7, PSME3, PSRC1, PTBP1, PTK7, PTPRN, PVR, PXDN, PXN, QNG1, R3HDM4, RAB1B, RAB35, RAB3D, RAB43,
RAD23B, RAD9A, RALGAPB, RAP2A, RARG, RASSF3, RASSF5, RBBP6, RBFOX3, RBM15B, REEP2, RELA, RELL1, REPIN1, RETREG1, REXO1, RGP1, RGS5, RHOBTB3, RIGI, RIMOC1, RIMS4, RNF220, RNF4, RPE,
RPL37, RPS2, RPS6KA4, RPUSD1, RTL10, RTL8A, RTL8B, RUFY2, S100B, S1PR2, SAMD10, SAPCD2, SBF2, SC5D, SCAF1, SCAMP1, SCD, SCNN1A, SEC16A, SEC23A, SEC61A1, SEMA3B, SEMA3F, SEMA7A, SERPINE1,
SESN2, SETD2, SETD5, SF3A1, SF3A3, SF3B2, SGCB, SGPL1, SH2B3, SH3BP4, SHANK2, SHC1, SIGMAR1, SIK2, SIM2, SIN3B, SINHCAF, SIRPA, SLC17A9, SLC25A36, SLC25A39, SLC25A44, SLC2A10, SLC2A3, SLC30A5,
SLC30A7, SLC31A1, SLC38A1, SLC38A12, SLC38A2, SLC38A7, SLC43A3, SLC49A4, SLC4A7, SLC7A1, SLC7A2, SLC7A5, SLC7A6, SLC7A8, SLC9D1, SLITRK2, SMAD9, SMARCD1, SMARCD2, SMCR8, SMPD4, SNTB2, SNX13, SOD2, SOD3,
SORBS2, SOX4, SPDEF, SPHK1, SPIN1, SPINT1, SPRY4, SPTSSA, SQSTM1, SRF, SRP72, SRRM4, ST8SIA3, STC2, STK38, STK40, STX16, STX6, STX7, STXBP5L, SURF4, SUV39H2, SYN2, SYNM, SYNPO2L,
SYPL1, SYS1, SYT11, TAB2, TACC1, TADA2B, TAFAZZIN, TAOK1, TAX1BP1, TBC1D22B, TBX15, TCAF1, TCF3, TCHP, TCOF1, TEAD1, TENT5A, TET3, TGM2, THUMPD1, THY1, TIMM10B, TIMM50, TIMP2, TIMP3,
TIPARP, TJAP1, TLN1, TMEM109, TMEM127, TMEM129, TMEM131, TMEM158, TMEM164, TMEM200A, TMEM201, TMEM234, TMEM245, TMEM87B, TMSB10, TMTC3, TNFRSF12A, TNFRSF1B, TNFSF9, TNIP1, TNPO1, TNPO2, TNRC6B, TNS1, TNS4,
TOB2, TOM1L2, TOMM70, TP53I11, TPD52L2, TPM3, TPM4, TPRG1L, TRABD2A, TRAPPC11, TRAPPC14, TRIM11, TRIM2, TRIM25, TSC22D2, TSEN15, TSPAN14, TSPAN5, TSPYL5, TSR1, TTC3, TUB, TUBA1A, TYK2, UBE2D2,
UBE2L3, UBE3C, UBIAD1, UBN2, UBQLN2, UBTF, UCK1, ULK2, ULK3, UNC13A, UQCC1, USF3, USO1, USP21, USP22, USP28, USP38, VAMP2, VAMP3, VANGL1, VANGL2, VCL, VCP, VEGFB, VEZF1,
VGLL3, VHL, VPS13C, VSTM2L, VTA1, WARS1, WASF2, WBP2, WDFY1, WDFY2, WDR6, WDR74, WNK1, XIRP1, XRCC5, XXYLT1, YTHDF1, ZBED10P, ZBTB18, ZBTB33, ZBTB38, ZBTB39, ZBTB47, ZBTB7A, ZCCHC24,
ZDHHC12, ZER1, ZFAND3, ZFP36L1, ZIC5, ZMYM4, ZNF142, ZNF292, ZNF317, ZNF443, ZNF503, ZNF512, ZNF512B, ZNF521, ZNF543, ZNF561, ZNF562, ZNF609, ZNF621, ZNF622, ZNF746, ZNF786, ZNF799, ZNF823, ZNF827,
ZNFX1, ZNG1A, ZSCAN25, ZXDB, ZYG11B, ZYX
